TNIP2 (Homo sapiens): relations recorded in MSigDB transcription factor motif sets

TNIP2 has its expression controlled by EGR1; EGR2; EGR3; PTF1A; SP1; STAT1; STAT5B.